G-protein alpha-subunit binding (GO:0001965)
Rattus norvegicus, miEAA, GO Annotations indirect mature

microRNAs (3):
- rno-miR-30e-5p
- rno-miR-320-3p
- rno-miR-378a-3p
